Organism: Homo sapiens
Source: Harmonizome dataset Achilles Cell Line Gene Essentiality Profiles
Set type: cell line
Association: gene-cell line associations by sensitivity of cell line to gene knockdown
Measurement: relative cell proliferation

Increased fitness (104):
DUS1L CACNG4 ZNF624 F9 KDM1A ZNF140 SLC16A9 DDAH1 SERTAD3 PEDS1 ATP10A DMAP1 MSC OAZ1 PRKG2 PRKD3 FTH1P3 AKAP8 RFC1 LOC442028 MOB3A NDST3 TFDP3 ASNS GPR135
RPAP1 PLA2G4C OR10A5 WDR18 DCST1 DDX6 PPID ERVW-1 LOC652119 SEPHS1 LDHA IPMK URI1 RAB7A SPATA8 MCM5 PRF1 EIF3J UCK1 KCNJ9 EPS15 CELA1 SLC7A10 C8G FPGT
ALG13 ADAT3 NME5 CAP2 RBKS FUBP1 ADAM9 PLAGL1 C14orf39 SLC6A8 RNF152 DNM1P46 PSMA4 NSMCE1 RFC2 PDIA6 SUMO2 SMARCA5 SLC2A1 BUB1B HARS2 AKAP14 POT1 ADHFE1 AKT3
NAMPT INTS12 FAM13A UBC SLC5A9 CD207 GPR75 NFRKB CELA2A UNC5C WFDC5 NCAPD2 DPYS GPR78 SLC27A5 IL18 CTSE RNF144A GIPR KLRB1 INS-IGF2 IMPDH2 DNAI1 ERCC6L SLC26A9
PLK2 NEDD8 CLXN ZNF213

Decreased fitness (99):
- IL27RA (interleukin 27 receptor subunit alpha)
- TAS2R14 (taste 2 receptor member 14)
- GNA14 (G protein subunit alpha 14)
- USP18 (ubiquitin specific peptidase 18)
- HDAC1 (histone deacetylase 1)
- LOC441528
- PDE9A (phosphodiesterase 9A)
- PHACTR3 (phosphatase and actin regulator 3)
- LPCAT2 (lysophosphatidylcholine acyltransferase 2)
- AIF1L (allograft inflammatory factor 1 like)
- ERCC6 (ERCC excision repair 6, chromatin remodeling factor)
- EPS8 (EGFR pathway substrate 8, signaling adaptor)
- GZMM (granzyme M)
- FGF13 (fibroblast growth factor 13)
- TLR5 (toll like receptor 5)
- JMJD1C (jumonji domain containing 1C)
- RNF183 (ring finger protein 183)
- PACSIN1 (protein kinase C and casein kinase substrate in neurons 1)
- TRPC4 (transient receptor potential cation channel subfamily C member 4)
- NCOA4 (nuclear receptor coactivator 4)
- GNE (glucosamine (UDP-N-acetyl)-2-epimerase/N-acetylmannosamine kinase)
- TUBA3C (tubulin alpha 3c)
- FBXO17 (F-box protein 17)
- MTA3 (metastasis associated 1 family member 3)
- CBFA2T3 (CBFA2/RUNX1 partner transcriptional co-repressor 3)
- PRSS30P (serine protease 30, pseudogene)
- CUTC (cutC copper transporter)
- HS6ST3 (heparan sulfate 6-O-sulfotransferase 3)
- TBC1D2B (TBC1 domain family member 2B)
- YWHAQ (tyrosine 3-monooxygenase/tryptophan 5-monooxygenase activation protein theta)
- OGFR (opioid growth factor receptor)
- ZNF707 (zinc finger protein 707)
- SLCO1B1 (solute carrier organic anion transporter family member 1B1)
- HYLS1 (HYLS1 centriolar and ciliogenesis associated)
- PTDSS1 (phosphatidylserine synthase 1)
- ZNF688 (zinc finger protein 688)
- TBC1D25 (TBC1 domain family member 25)
- KIFC1 (kinesin family member C1)
- GNG7 (G protein subunit gamma 7)
- PIN1P1 (peptidylprolyl cis/trans isomerase, NIMA-interacting 1 pseudogene 1)
- IGFBP6 (insulin like growth factor binding protein 6)
- COX6B1 (cytochrome c oxidase subunit 6B1)
- GJB1 (gap junction protein beta 1)
- GSR (glutathione-disulfide reductase)
- PYCR2 (pyrroline-5-carboxylate reductase 2)
- LDLRAP1 (low density lipoprotein receptor adaptor protein 1)
- SLC35F2 (solute carrier family 35 member F2)
- TUBB2A (tubulin beta 2A class IIa)
- ANXA1 (annexin A1)
- SLC31A1 (solute carrier family 31 member 1)
- DDIT4 (DNA damage inducible transcript 4)
- PRPSAP2 (phosphoribosyl pyrophosphate synthetase associated protein 2)
- PRPF38A (pre-mRNA processing factor 38A)
- RPH3A (rabphilin 3A)
- TRIM68 (tripartite motif containing 68)
- CD79A (CD79a molecule)
- SCN1A (sodium voltage-gated channel alpha subunit 1)
- MLEC (malectin)
- GMPS (guanosine monophosphate synthase)
- PAPPA2 (pappalysin 2)
- IFT57 (intraflagellar transport 57)
- TGFB1I1 (transforming growth factor beta 1 induced transcript 1)
- SEC23A (SEC23 homolog A, COPII component)
- ABCC8 (ATP binding cassette subfamily C member 8)
- EYS (EGF-like photoreceptor maintenance factor)
- POLRMT (RNA polymerase mitochondrial)
- ST6GALNAC4 (ST6 N-acetylgalactosaminide alpha-2,6-sialyltransferase 4)
- TAS1R2 (taste 1 receptor member 2)
- CST3 (cystatin C)
- CYB561 (cytochrome b561)
- KRT19 (keratin 19)
- FBXO11 (F-box protein 11)
- EGFR (epidermal growth factor receptor)
- UGT2B28 (UDP glucuronosyltransferase family 2 member B28)
- LIPH (lipase H)
- GH1 (growth hormone 1)
- AADAC (arylacetamide deacetylase)
- ARL13B (ARF like GTPase 13B)
- RNF113A (ring finger protein 113A)
- TRIM13 (tripartite motif containing 13)
- ADCYAP1R1 (ADCYAP receptor type I)
- ACVR1 (activin A receptor type 1)
- DOCK2 (dedicator of cytokinesis 2)
- GPSM1 (G protein signaling modulator 1)
- CBR3 (carbonyl reductase 3)
- HERC1 (HECT and RLD domain containing E3 ubiquitin protein ligase family member 1)
- PLXNC1 (plexin C1)
- EFCAB11 (EF-hand calcium binding domain 11)
- KLHL4 (kelch like family member 4)
- IL17RC (interleukin 17 receptor C)
- CSF3R (colony stimulating factor 3 receptor)
- SULT1C2 (sulfotransferase family 1C member 2)
- MSMO1 (methylsterol monooxygenase 1)
- CCNJ (cyclin J)
- AEBP1 (AE binding protein 1)
- CDH5 (cadherin 5)
- MMP13 (matrix metallopeptidase 13)
- ELAC1 (elaC ribonuclease Z 1)
- TBXT (T-box transcription factor T)

Gene list: EFO27
Human ovary adenocarcinoma cell line; established from the solid omental metastasis of a mucinous papillary adenocarcinoma of the ovary of a 36-year-old woman in 1979. (BRENDA Tissue and Enzyme Source Ontology, BTO_0002033)
